GO term: N,N-dimethylaniline monooxygenase activity
Species: Candidozyma auris
Database: Gene Ontology annotations
Description: Catalysis of the reaction: N,N-dimethylaniline + NADPH + H+ + O2 = N,N-dimethylaniline N-oxide + NADP+ + H2O.
Identifier: GO:0004499
Synonyms: dimethylaniline monooxygenase (N-oxide-forming) activity; methylphenyltetrahydropyridine N-monooxygenase activity
Parent terms: is a oxidoreductase activity, acting on paired donors, with incorporation or reduction of molecular oxygen, NAD(P)H as one donor, and incorporation of one atom of oxygen
Aspect: molecular function
Evidence codes: IEA electronic annotation

Genes annotated directly: enables, IEA (4):
B9J08_003709, B9J08_005171, CJI97_002202, CJI97_005255
